GO term: leukotriene B4 metabolic process
Species: Bos taurus
Database: Gene Ontology annotations
Description: The chemical reactions and pathways involving leukotriene B4, a leukotriene composed of (6Z,8E,10E,14Z)-eicosatetraenoic acid having (5S)- and (12R)-hydroxy substituents.
Identifier: GO:0036102
Synonyms: LTB4 metabolism
Parent terms: is a long-chain fatty acid metabolic process; is a leukotriene metabolic process; is a fatty acid derivative metabolic process
Aspect: biological process
Evidence codes: IBA biological aspect of ancestor; ISS sequence or structural similarity

Genes annotated directly (1):
- PTGR1 (prostaglandin reductase 1): involved in, IBA; ISS
